Organism: Candidozyma auris
Source: Gene Ontology annotations
Aspect: biological process
Evidence codes: IEA electronic annotation

Genes annotated directly: acts upstream of or within, IEA (6):
B9J08_000989, B9J08_003763, CJI97_001008, CJI97_002610, CJI97_003835, CJI97_004163

GO term: pantothenate biosynthetic process
The chemical reactions and pathways resulting in the formation of pantothenate, the anion of pantothenic acid. It is a B complex vitamin that is a constituent of coenzyme A and is distributed ubiquitously in foods.
Identifier: GO:0015940
Synonyms: pantothenate anabolism; pantothenate biosynthesis; pantothenate formation; pantothenate synthesis; vitamin B5 biosynthesis; vitamin B5 biosynthetic process
Parent terms: is a pantothenate metabolic process; is a water-soluble vitamin biosynthetic process; is a modified amino acid biosynthetic process; is a monocarboxylic acid biosynthetic process
